Organism: Aspergillus nidulans FGSC A4
Source: Gene Ontology annotations
Aspect: molecular function
Evidence codes: IBA biological aspect of ancestor; IEA electronic annotation

Genes annotated directly (8):
- ANIA_00556 (MRX complex nuclease subunit): enables, IEA
- ANIA_10555 (uncharacterized protein): enables, IBA
- ANIA_01564 (putative DNA mismatch repair protein): contributes to, IBA
- ANIA_08713 (ssDNA endodeoxyribonuclease RAD1): enables, IEA
- ANIA_06316 (ATP-binding mismatch repair protein PMS1): contributes to, IBA
- ANIA_00126 (mismatch repair ATPase MLH1): contributes to, IBA
- ANIA_02185 (ribonuclease): enables, IBA; IEA
- slx1: enables, IEA

Further genes annotated to more specific terms (17):
ANIA_00141 ANIA_00604 ANIA_03035 ANIA_03186 ANIA_03629 ANIA_03653 ANIA_03947 ANIA_04087 ANIA_04736 ANIA_05216 ANIA_06678 ANIA_06682 ANIA_06728 ANIA_10978 fen1 mus81 slx4

GO term: DNA endonuclease activity
Catalysis of the cleavage of ester linkages within deoxyribonucleic acid by creating internal breaks.
Identifier: GO:0004520
Synonyms: endodeoxyribonuclease activity
Parent terms: is a endonuclease activity; is a DNA nuclease activity
Child terms with annotated genes: single-stranded DNA endonuclease activity (3); DNA-(apurinic or apyrimidinic site) endonuclease activity (6); DNA endonuclease activity, producing 5'-phosphomonoesters (8); DNA endonuclease activity, producing 3'-phosphomonoesters (4); deoxyribonuclease (pyrimidine dimer) activity (1); flap endonuclease activity (8)
